neurotrophin TRKA receptor binding
Gallus gallus, Gene Ontology annotations

Binding to a neurotrophin TRKA receptor.

Identifier: GO:0005168
Parent terms: is a neurotrophin TRK receptor binding
Aspect: molecular function
Evidence codes: IEA electronic annotation

Genes annotated directly: enables, IEA (5):
FRS2 SHC1 PIK3R1 PLCG1 GRB2
